# GATA4 (GATA binding protein 4)

Organism: Homo sapiens
Source: RegNetwork

Targets (34):
- JARID2 (jumonji and AT-rich interaction domain containing 2)
- NR5A1 (nuclear receptor subfamily 5 group A member 1)
- CCND2 (cyclin D2)
- HAMP (hepcidin antimicrobial peptide)
- NPPB (natriuretic peptide B)
- STAR (steroidogenic acute regulatory protein)
- ZFPM2 (zinc finger protein, FOG family member 2)
- AMH (anti-Mullerian hormone)
- SGPL1 (sphingosine-1-phosphate lyase 1)
- PIAS1 (protein inhibitor of activated STAT 1)
- NFATC4 (nuclear factor of activated T cells 4)
- HAND2 (heart and neural crest derivatives expressed 2)
- FGF10 (fibroblast growth factor 10)
- SI (sucrase-isomaltase)
- FABP2 (fatty acid binding protein 2)
- SRF (serum response factor)
- CRIP2 (cysteine rich protein 2)
- SUMO1 (small ubiquitin like modifier 1)
- ERBB2 (erb-b2 receptor tyrosine kinase 2)
- FCGR3B (Fc gamma receptor IIIb)
- TBX5 (T-box transcription factor 5)
- MAPK3 (mitogen-activated protein kinase 3)
- NPPA (natriuretic peptide A)
- IL5 (interleukin 5)
- MEF2C (myocyte enhancer factor 2C)
- EP300 (EP300 lysine acetyltransferase)
- NOS3 (nitric oxide synthase 3)
- MED1 (mediator complex subunit 1)
- IAPP (islet amyloid polypeptide)
- NKX2-5 (NK2 homeobox 5)
- CYP17A1 (cytochrome P450 family 17 subfamily A member 1)
- FCGR2B (Fc gamma receptor IIb)
- HDAC9 (histone deacetylase 9)
- FOS (Fos proto-oncogene, AP-1 transcription factor subunit)
